Set: PMC6547541-13059 2019 1713 MOESM2 ESM.xlsx-Deg DN-Unnamed 16
Species: Homo sapiens
Database: Enrichr library Rummagene signatures
Study: PMC6547541
Set type: gene sets mined from supplementary tables of open-access papers
Resource: https://rummagene.com/

Labelled down (86):
TOB2, RFX5, MAP3K5, TARBP2, DAZAP1, E2F3, SRCAP, TRIM31, POFUT1, RPLP0, TRIB1, SIRT6, NFKBIB, NME1-NME2, NUP85, EIF4G1, SHC1, PIWIL2, PIM1, PARP10, PPRC1, INHA, NME2, MYBL2, ELP1,
FZD2, SALL2, NME2P1, SETD7, CTH, OTX1, ZBTB7A, HSF1, SAMHD1, ZMIZ2, MRTFA, SLC9A1, NOS1, NACC1, RPL39, EIF2AK3, JUN, ETV6, MAPK6, ZNF710, HIF1A, E2F1, WDR77, POLD1, PLA2G1B,
HAMP, POLR2H, SMARCD1, NPAS2, HMGA1, ZFHX3, ZNF444, OTUD7B, TACO1, RAF1, HNRNPUL1, KDM4A, FLII, RPLP0P6, NOSTRIN, FGF10, PSMB10, RPS2, SMARCD2, H1-2, PINK1, PSMD3, CILK1, EPO, MKNK2,
UBXN2A, HCFC1, HGS, HES6, ZBTB16, PRDM16, RBM39, INPPL1, RBPJ, EXOSC5, PLA2G10
